Organism: Homo sapiens
Source: ChEA3 tissue library, lung
Content: genes co-expressed with the factor in samples of this tissue

Co-expressed genes (300):
DDX3Y, USP9Y, RPS4Y1, KDM5D, TXLNGY, UTY, PRKY, NLGN4Y, PJA2, PRKAR1A, TMF1, SAR1A, HCFC2, RAB11FIP2, PRICKLE2, EIF1AY, IFIT5, SNRK, TBC1D2B, RP11-576C2.1, PNRC2, RNF146, ZDHHC17, SACM1L, PRKG1,
XPC, CAPN3, MORC3, SERINC1, CDK17, ROCK1, DDX6, SMARCA2, WASHC2C, CLK1, TNKS2, TRAPPC11, WSB1, FBXL3, HIPK3, ITSN2, RFTN1, FOXN3, PTEN, SMAD4, GABARAPL1, EPB41L5, SH3BP5, KCTD12, MAN1A1,
MTMR6, RBL2, SLFN11, WASHC2A, TENT2, EOGT, CREB1, DDX17, ARRDC3, GABPA, VPS36, ZBTB40, NEK7, ERAP1, ZBTB1, CALM1, ZMYND11, CALCOCO1, STAT2, RAI2, LDB1, EDNRA, ZNF25, ZNF512, NAB1,
MDFIC, CYBRD1, RBM5, AKAP13, ZRANB1, ITIH4, RBMS1, OGA, CASD1, STAM2, FBXL5, SELENOP, F11, FEM1B, KIAA0040, ERCC5, APPBP2, ARHGEF6, KLHL9, CCND2, BTN3A3, NPNT, MIER3, CDC42, SLK,
SCN7A, FMO2, TP53INP1, UBL3, IL6ST, DYRK1A, SPATA13, SETX, KAT6B, UBR2, DNAJB14, PTPRM, ZCCHC24, ZEB2, PRDM2, KIDINS220, UFL1, ARGLU1, LAMP3, TACC1, DPYSL2, CEP120, RELL1, CYP4F24P, SENP6,
UBE2Q2, STIM2, SFTA3, LYSMD3, MEF2A, CELF2, SF3B1, BTN3A1, PPIEL, ZNF518A, ZSWIM8, AKTIP, LMO7, PPP1R2, ZNF106, TGFB3, CLIC5, SLC25A46, EFCAB14, SMARCA5, ABCB1, QKI, C1QTNF7, FAS, ARHGEF2,
DYNC1LI2, VASH1, SLF2, RP11-419C5.2, ADH1B, BTAF1, IMPA1P1, FMNL3, CTSO, EPS15, ZNF10, IL1R1, WASHC4, MICAL1, ZBED1, RP11-949J7.8, SEMA6D, CELF6, SNCAIP, PTPN21, CEP85L, SOS2, RALGDS, DRAM1, KLHL24,
THBS3, SLC39A8, FBXL7, FAM219B, SSPN, SNX1, AGAP5, RP11-106M3.2, ELOA, EPM2AIP1, TRAK2, LPAR6, PTPRG, SPON1, RTKN2, JMJD1C, VPS39, YTHDF3, AGAP6, TBC1D9, INTS6L, ENPP7P3, DMTF1, NFATC3, ERMAP,
AQP4, SLC30A5, CASP8AP2, GOLM2, LBH, ZRANB2, GNG2, HNRNPH1, GLULP5, CCDC85A, HBP1, ST6GALNAC6, TLR2, HSD17B4, TCF12, CIRBP, DOCK11, RNF38, MAMDC2, AKAP11, GPD1L, ITGAL, XXBAC-BPG181B23.6, RC3H1, CGNL1,
PDPK1, ETV1, EIF4B, OR7E47P, CMKLR1, MAP3K2, TGFBR3, ITM2B, SUSD6, ATF2, TAPT1, TBCEL, SPART, LIMD1, RBM6, ZNF300P1, PPP4R2, ELAPOR2, TGFBR2, NCAPGP2, PDCD6IP, WWC2, DLC1, KIAA0408, DPYD,
ABCA8, LIG4, LAP3, EIF4E3, TBX5, UBR1, JAK2, TRIM23, FILIP1, OSBPL8, IKZF5, FBXO38, RASSF2, ANKRD6, ARAP2, CREBL2, ACADL, ECM2, STAT3, PIK3R1, RP11-248C1.3, BMS1P7, GSAP, RGS5, RNF19A,
LAMA4, AGAP4, VWF, MYO1B, IDI1, ZNF337, BACH1, ZDHHC20, RIC1, NRP1, RP11-231C14.6, KAT2B, KIAA0232, TOP2B, AF011889.5, HECTD2, TRANK1, RPL3P13, ZNF436, RAB8B, GPRASP1, B3GNT2, MAP3K3, C14orf132, PHACTR2

Transcription factor: ZFY (zinc finger protein Y-linked)
